# ZNF285 (zinc finger protein 285)

Organism: Homo sapiens
Source: ChEA3 tissue library, all tissues
Content: genes co-expressed with the factor in samples of this tissue

Co-expressed genes (300):
RP3-395C13.1, BCKDHB, CAPZA2, N4BP2L1, PCDHB1, POTEC, LRRC70, ZNF688, HTN3, SLC60A2P1, ZFP30, ASPA, RP11-628J14.1, OR7D2, RP11-702H23.2, MARCKSL1P2, RPS3AP46, PDZD7, PLSCR4, CTD-2521M24.4, SPATA17, RP11-179A10.2, CNR2, MTHFD2P1, CPEB1,
RP11-484L7.1, TCF23, SAG, ZBTB8B, ESRRAP2, HACE1, GSTO2, HTR6, GJD2, RP11-286N22.8, OTUD7B, RP11-680E19.1, ZNF99, RP11-503N18.5, OLA1P3, PXYLP1, RP11-24B13.2, RP11-700F16.2, STPG1, RP11-617J18.1, ASB3, EFR3B, PGBD4, AP006285.1, AP006285.2,
RAD17P1, NUDT6, ZDHHC15, NDUFA5, RP11-154D6.2, MAP3K15, CRB1, RP11-532L16.1, LRTM1, SUCLG2P4, MLLT11, RHD, ZNF557, RP11-324H7.1, MIX23, PTH2, CCDC169, ZSCAN1, SPATA6L, KCNJ14, ADGRD2, FBXO48, HTR4, AC006509.7, MARCHF6,
SLC9A4, ZNF781, ZNF527, ANKS1B, RP5-1000K24.2, CTD-2623N2.3, HTN1, AP002962.1, RNFT2, DNAJB5P1, KCNV1, SRD5A1, OVCH1, RPL21P13, TRIM73, GS1-124K5.7, AGBL4, RP11-133L14.2, RP11-153M7.3, MOGAT3, CEP41, RP11-383G10.1, SCART1, RP11-90O23.1, RP11-93O17.2,
RP11-307A17.2, RP11-229P13.2, ZNF280D, CRX, ZNF66, GSTA4, ASCL4, HNRNPA1P54, CCDC122, EPPIN, PDCD6IPP2, RP11-420A21.1, GPR85, EIF1AD, MINAR2, KCNMB1, SCAI, RIC3, RSKR, HMGN1P14, RP11-515E23.1, Z97634.3, NR1I3, PAAF1, FGD6,
ZNF37CP, ZNF19, RP5-928E24.4, SRSF11, CSTL1, SNAPC5P1, IGFL4, SHOX, RP11-407P18.1, AP4S1, SLITRK4, ABHD18, DMAC2L, FAM227A, LDHAL6CP, FXYD6, RP11-111M22.2, CCDC30, RP11-749H20.3, PCDHA9, CMB9-22P13.1, EEF1A1P4, ANAPC13, PDE6A, ZNF414,
HTRA4, CTC-543D15.1, RAD17, HINFP, ZNF829, RP11-17M15.2, SYT14, DPP6, ST6GAL2, SPATA4, CCDC73, RNF122, TMEM68, WHAMMP3, FAM76A, AC000367.1, MARVELD2, NIFKP4, C2orf92, UBTFL11, AMN1, GRAMD4P3, SCRG1, RPL21P122, FER1L5,
FGF8, RAD52, DDHD1, FAM153CP, TEX35, AC110926.4, ALG14, CDKL1, ZNF891, RUFY2, RP11-358L22.2, CABP4, FOXL2NB, NOX5, PIAS2, CIBAR1P2, PKD1L2, CHST5, MCF2L2, EFCAB3, HERC2P7, RP1-34L19.1, DLX6, TCTN1, MAPRE2,
DYNAP, RAD54L2, WSB1, RP11-15G8.1, GLIPR1L2, HTATSF1P1, RP11-113I24.1, KIAA1210, ZNF713, NPFFR1, PPARA, MCMDC2, TMC2, CMTM8, DAW1, TOGARAM2, SSBP2, GRK4, NTNG1, ZNF675, RP11-252A24.8, IBTK, TUBA1A, ZSCAN30, OR2A9P,
FPGT-TNNI3K, OCM, EMX2, KBTBD7, SUZ12P1, PLA2G4C, LYRM1, MYO3B, AC156455.2, C10orf67, POU5F2, ATAT1, SENP2, NOG, ZNF793, MORN3, NXNL2, CEP43, CTD-2544L4.1, MAGEB3, GPALPP1, ERCC4, ZNF566, ZNG1E, PPIL6,
SLC22A16, GBP1P1, MIXL1, ZNF382, NKAP, BEX1, GMFB, GPR35, HCAR1, KLHL7, CLPSL2, FBXO15, AL513523.1, AL513523.2, RP11-455G16.1, PHACTR3, CFAP69, ZBTB8A, KB-1980E6.2, SMIM31, CCDC90B, OSBPL6, RP11-10O17.1, ZNF37BP, RP13-93L13.2,
YWHAQ, COPS5, SRGAP1, RP11-798K23.5, ICE2P1, RP5-994D16.11, KCTD19, FAM185BP, BCL2L15, EFCAB6, RP11-124L9.1, ABC7-42404400C24.1, AL365202.1, SLC14A2, MBLAC2, SIX3, CRYBB2P1, PCDHA4, YWHAQP5, RP11-74M13.4, USHBP1, TEX9, RPS6KA6, FCRL5, C2orf81
